# Simvastatin

Organism: Homo sapiens
Source: Harmonizome dataset HMDB Metabolites of Enzymes
Set type: metabolite
Association: protein-metabolite associations by manual literature curation
Measurement: association by literature curation

A fatty acid ester comprising a dihydroxyheptanoic acid unit condensed into a lactone; a partially reduced naphthalene structure; and a 2,2-dimethylbutyric acyl substituent at C17. It is used as a cholesterol-lowering and anti-cardiovascular disease drug. (Chemical Entities of Biological Interest Ontology, CHEBI_9150)

Genes (24):
- ITGB2 (integrin subunit beta 2)
- CYP3A4 (cytochrome P450 family 3 subfamily A member 4)
- ACVR1 (activin A receptor type 1)
- HMGCR (3-hydroxy-3-methylglutaryl-CoA reductase)
- BMP2 (bone morphogenetic protein 2)
- CCL2 (C-C motif chemokine ligand 2)
- MMP3 (matrix metallopeptidase 3)
- IL6 (interleukin 6)
- CYP2C8 (cytochrome P450 family 2 subfamily C member 8)
- TNF (tumor necrosis factor)
- MMP9 (matrix metallopeptidase 9)
- IFNG (interferon gamma)
- PPARA (peroxisome proliferator activated receptor alpha)
- CXCL8 (C-X-C motif chemokine ligand 8)
- MAPK3 (mitogen-activated protein kinase 3)
- VEGFA (vascular endothelial growth factor A)
- SERPINE1 (serpin family E member 1)
- RHOA (ras homolog family member A)
- RAC1 (Rac family small GTPase 1)
- LTB (lymphotoxin beta)
- COL13A1 (collagen type XIII alpha 1 chain)
- ICAM1 (intercellular adhesion molecule 1)
- CD40 (CD40 molecule)
- AGT (angiotensinogen)

Link: http://www.hmdb.ca/metabolites/HMDB05007
